# ESRRA (estrogen related receptor alpha)

Organism: Homo sapiens
Source: ChIP-Atlas target genes
Method: ChIP-seq peaks within 1 kb of the transcription start site, averaged over public experiments; at most 1,000 genes are listed

Genes ranked by mean peak score (1000):
TKT, ESRRA, SLC25A6, ZC2HC1C, ACYP1, NRSN2, SH2B1, ATP5MC3, PPIA, ITFG2, NOP16, HIGD2A, CDK9, CCDC174, ISOC2, NDUFS7, NUDT3, TAPBPL, ATG4D, UBOX5, FASTKD5, HSPA9, MSANTD4, AIFM2, RILP,
AFG3L2, MICOS10-NBL1, MICOS10, TRAP1, FEM1B, PPP6R3, EFNA4, DRC8, GSTM4, MTCH2, TIMM10, EMC4, SFXN4, CDC25B, CCNE1, POLDIP3, DDX39B, OGDH, ZNF768, ATP5F1B, CHCHD10, TWF2, SDHD, TMEM161B, ATF1,
VCL, MTRES1, NPAS4, PHF5A, ACO2, GOT1, NCOA4, COX8A, C6orf136, MRPL48, COQ9, CIAPIN1, CYCS, TP53INP2, ZCCHC24, OPLAH, FRAT2, ZNF527, MED9, FASTKD1, MB, COX6C, COA6, INTS10, ALDOA,
TPRN, MYO18A, SIRT5, CKMT1A, PIAS2, KATNAL2, ETV4, CKMT1B, MPC1, ACSS2, STX18, TATDN1, NDUFB9, TSR2, NR2F6, DUS1L, DIP2A, EMC8, COX4I1, TIMM13, CBFA2T2, NMNAT1, LZIC, STYXL1, CIAO2A,
FANCD2, NDUFB5, MRPL47, ECM1, KLHL24, COMTD1, SNRPA, ACTMAP, PKM, CAPS2, RAB35, MTRNR2L2, WDPCP, MDH1, TNRC6B, ZNF165, CLYBL, DGLUCY, UBE2I, TIMM50, OXNAD1, DPH3, SLC25A5, FHAD1, MIEF1,
PPIP5K2, GIN1, NIPSNAP1, MRPL34, MFSD6, NDUFS3, KBTBD4, KRABD2, MUL1, CISD1, GPR155, SEPTIN9, SUGCT, MPLKIP, MTRNR2L8, DNASE1, SNAPC5, CCNB1IP1, COX5A, RET, SLC35B2, MAPRE1, NDUFAF5, ESF1, RBBP5,
RTBDN, IQCK, MTIF2, TACO1, TMEM186, PMM2, NIPSNAP2, UQCRC2, CLUH, MRPL15, PIGO, STARD7, PLGRKT, USP19, SIK3, TPD52L2, ZGPAT, ARFRP1, HEATR5A, PRRC1, COX10, CHKA, MRPL12, LPIN1, MIDN,
ENO1, GTPBP3, ANO8, CCS, CCDC87, CDHR2, H4C8, PRELID3B, COX7C, OPA1, OXSM, NGLY1, HUS1, ECSIT, CARD19, SOX12, SPTLC2, PPIF, SRSF4, NEURL2, CTSA, PPP1R7, PASK, NDUFS6, ANAPC15,
COX7B, PNPLA4, RNF113A, NDUFA1, UCKL1, SLC60A2, MTX2, CHCHD3, KLC1, H6PD, TGM6, PFKP, KXD1, ZDHHC23, CYTH1, PMS2, AIMP2, CYC1, EBAG9, SLC25A4, OGDHL, COX6A1, SNX6, UQCRC1, DCAKD,
AFG1L, SUCLG1, ZNF787, CEND1, OXA1L, TMEM185B, ADA, MPV17L2, SRRD, HPS4, LAMTOR5, TMEM43, CHCHD4, CXorf58, PDRG1, NUP153, MRPL4, ANKRD9, RARB, ILRUN, SSC4D, SLK, BAK1, NARS1, THUMPD3,
SREBF2, EPN3, TOMM40, ATP5MC2, ANXA11, HSPE1-MOB4, HSPE1, HSPD1, RASGRP2, NDUFAF4, KLHL32, KLHL18, KIF9, ZNF805, RAB17, MRPL21, IGHMBP2, COX20, ZZEF1, CYB5D2, DCLRE1B, AP4B1, UQCRFS1, SLC24A1, RGP1,
INTS14, GBA2, GPR137, ARFGEF2, HAGHL, CCDC78, TMX2, MED19, SLC25A23, NDUFA6, FASTKD4, ATP5PO, GPR3, SRPK2, STX16, CHD2, COXFA4, GSTA4, SMG5, RRP9, PARP3, WDR74, CYRIB, UPP1, MICA,
TRUB2, COQ4, SIRT4, UBE2Q1, GAS2L1, CLPX, ATP5MC1, PCYT2, COX7A2, NDUFB2, NDUFS4, PDSS1, SPAG9, GPR179, SLC25A11, RNF167, DEAF1, FAM162A, MIX23, SIPA1, RB1CC1, CDK12, CDK5RAP2, C19orf25, TEF,
NDUFB4, RNPC3, PI16, GOLGA1, ZBTB43, MRPS33, SERBP1, NRL, DCAF11, CYP4V2, SNRNP25, POLR3K, NLRC4, STN1, CA2, PPM1B, UQCC1, PCDH1, NSUN5, TXN, PIN4, CCDC8, ALDH3B2, RIMS1, UBR4,
COQ7, DECR1, IQSEC3, THRAP3, SLC45A4, IDH3A, NDUFB7, DYRK1A, TLE5, ANKRD28, SLC25A53, P2RX1, XKR7, RITA1, DDX54, ATP5MG, ATP6V0A4, CCDC59, GSE1, TCIRG1, GTF3C3, ATP5F1A, PARL, SYT12, ITPK1,
TMEM9, AHCY, TUFM, XPO4, WDR24, ZMYND8, PHB2, CLPTM1, TFRC, INPPL1, MFN2, SPIRE2, RPS6KA1, GHITM, WDR82, RABEP2, SLX4IP, NDUFS8, MRS2, EXOC5, AP5M1, GPI, MTFR1L, RXFP4, TARS1,
TRAPPC10, SMIM5, AP5S1, ZNF181, FAHD2A, LUZP1, RCCD1, NDUFA9, AKAP3, CEP152, NEK9, GABARAPL1, NUF2, TMEM71, PHF20L1, RGPD2, RGPD1, ECI1, BRAP, ACAD10, ABHD2, RAB20, SNAP29, PI4KA, NDUFV1,
AMOTL2, SIAH1, TIMM44, RFX1, VDAC2, SLC25A3, GSPT1, SF3A3, CYP51A1, MCF2L, SLC25A44, PGAP3, ERBB2, AKAP1, SETD1A, P2RX6, TRIP4, EML2, COX6B1, KCNIP3, ANXA6, PPIL2, RHOG, TIMM17A, ZNF141,
SOD2, RNMT, MIMS1, MRPS30, KIF2C, RAB21, ZNF862, SHF, ZFAND5, MRPS21, ZNF564, PSMD3, UQCRH, LRRC41, HACL2, HPCAL1, MED26, PLEKHJ1, CRYBB1, UQCRB, CSTF1, AURKA, DYNLT4, MLLT6, ERCC6L2,
POLG, COX5B, SH3GLB2, NUP214, PEX14, ATP6V0B, ACSL1, RPS7, GATB, EIF3K, IPO4, MLLT10, MRPS5, DNMT1, TPCN1, DRC10, BTBD19, BATF, LARS2, PGC, PPP1R12B, SDHA, CCDC127, SLC29A2, RPS14,
PANK1, SPATC1L, KPNA7, ZKSCAN3, SYNJ2BP-COX16, SYNJ2BP, METRNL, PTPN7, DLAT, GGNBP2, RNF139, ZSCAN5A, SAFB2, SAFB, GAPDH, ALKBH7, RBM18, MRRF, TRMT2A, RANBP1, SLIRP, ALKBH1, TMCO4, NCR3LG1, NBR1,
NDUFA12, MGST2, COX18, PKP4, MRPS23, ZMAT5, UQCR10, PGLYRP2, GOT2, NADK, ESYT2, PPIL3, NIF3L1, VPS13D, EXOSC4, NPR3, NME1-NME2, NME1, HAGH, FAHD1, FASTKD2, HIGD1A, CHCHD2, ADGRG3, SCAND1,
GTPBP8, MRPS31, KBTBD2, NDUFB3, HYCC2, KANSL3, EIF1AD, BANF1, PEX12, PACS1, ZNF529, AURKAIP1, PRSS27, NUDT19, TSNARE1, PNKD, POLR3B, KIAA0319, RPL21, ZNF430, KHDRBS3, ZNF669, FAM199X, ACADM, NINL,
KGD4, CRKL, FUNDC2, RPL37, CASD1, NDUFA5, CCNT2, TPR, ODR4, CSRNP1, SMIM12, GPATCH8, MED23, AGT, ATP5MF-PTCD1, ATP5MF, SERTAD1, RBM28, PRR3, GNL1, ZBTB45, TXN2, BPNT2, DRAP1, C11orf68,
SLC25A39, SET, MOB4, BTRC, CS, AKAP9, ATP5MJ, ATP5F1E, ABCC5, SLC9A8, FH, EMSY, IMMT, GPCPD1, COMMD2, BDH1, ARHGAP24, SEC14L4, PSMF1, ZNF44, PNISR, RTN4IP1, QRSL1, RAD9A, ELP5,
CTDNEP1, UBE2V1, HTR5A, RIC8B, CAAP1, VPS4A, PROSER3, HSPB6, CWC25, CIAO3, ZNF793, DNAJC27, BOLA3, SCNM1, LYSMD1, TOMM70, LNP1, ZNF444, VEGFA, TPST2, COQ3, NDUFS2, MRPL35, COASY, NR0B2,
SCAP, UAP1, SMG8, CD63, ZNF316, SF3A2, KDM3A, MRPL2, KLC4, DSTYK, RNLS, TOB2, RNF44, TATDN3, NSL1, ATF6, ICE1, SOCS7, POLR3E, STXBP4, NDUFB6, COX11, FOXK2, EPS8L2, AAMP,
COX16, TTC39A, B4GALT3, TTC32, PARP2, MRPS15, TADA3, ARPC4-TTLL3, ARPC4, MTRNR2L9, LZTR1, NDUFA8, MORN5, MTG1, SIKE1, ZFP3, WDR77, CC2D1A, BRME1, ATP5PB, VWA8, TMEM183A, SNRPE, IFNAR1, MRPL27,
EME1, LARS1, TOMM22, FBH1, ANKRD16, PPEF1, BMS1, GSG1, DNAJC11, HPN, E2F3, CNIH1, GSTK1, HDDC2, MRPL40, HIRA, SELENOP, HADHB, HADHA, NT5DC3, ZNF219, NDUFA10, CDK5RAP1, RSPH3, LRSAM1,
SDCBP2, RPS6KB2, CACYBP, SPIN1, SRSF1, ZMAT1, PDE4A, VPS26C, MRPL16, EXD2, STOML2, PDE12, ZBTB40, TYSND1, SLC39A7, RXRB, ARL6IP1, FZD4, CX3CL1, SNX14, KLHL20, CAPN1, TRIP11, MVK, MAD2L1BP,
PPCDC, SPTBN4, DHRS7B, BLVRB, TFF1, INSR, GBE1, MED17, MFF, GBA1, CDK11B, ATP6V0E2, ZNF839, FNIP2, PTP4A2, USPL1, HMGB1, GFI1B, PCTP, GABPA, ATP5PF, RBM12B, SSBP1, AGL, CLUL1,
IMPA2, CCL15, RPS11, TRIM74, PLEKHB2, CTDSP1, PREB, CFAP69, NTMT1, PGAM1, RALBP1, SLC4A8, PLIN3, REXO4, VPS29, RAD9B, IDH3B, CPPED1, DDT, ZC3HC1, SHFL, ADCK1, LDB1, STRBP, IST1,
FDXR, FKBP2, EGLN1, NAT10, DGAT1, PDHA1, ZKSCAN2, DNPEP, TUT1, GDI2, TRMU, NKIRAS1, PSMD5, LAMTOR1, NDUFV3, MED1, NUCKS1, GIPR, SFXN1, ZNF148, THAP6, NCLN, SEC24C, SLC8B1, SLC25A19,
CDS1, UBAC1, THRA, TIMM21, FBXO15, ANTKMT, SLC49A4, HSPBAP1, CERK, ACY1, TOMM7, SACM1L, GDAP1L1, IBTK, H4C9, ZFPL1, PRR7, CDCA5, KCTD2, ATP5PD, GTF2H2, ABHD3, DDX41, CCSER2, TFAM,
ETFDH, C4orf46, N4BP2, ISCA1, BLTP3A, DLD, ERBB3, STK4, SMIM1, ZNF302, SCAF11, COPS4, CENPN, SF1, ZNF250, TEX264, HPD, DCP1A, TMEM69, ZNF438, FAM167A, TTC21A, GORASP1, ERMP1, ASPNAT,
ITLN2, BCAS1, SLC25A12, TNRC6A, MDC1, KAT8, CORO6, PAXBP1, MOGAT3, L3HYPDH, CD59, DMPK, SLX1B, SLX1A, BOLA2B, BOLA2, PSMB10, SLC3A2, DDTL, TSFM, LARP1, HYLS1, ZNF320, LUC7L2, FMC1-LUC7L2,
FMC1, FZD8, RNF19A, FAM168B, TSLIG2, IREB2, COPS9, CTSL, FMO1, TIMMDC1, TTC33, ZNF687, ZCCHC14, BTBD1, NR1H3, ACP2, LOC114841035, ALDH3A2, CD55, RAB5IF, RPL9, LIAS, HMGN3, CAP1, UNKL,
PPAN-P2RY11, PPAN, PDCD11, GATD3B, GATD3, ATP5MK, PAFAH2, PRKCI, GP1BB, FRA10AC1, ARL1, RPL12, FAM193A, UQCC6, NAA38, GTF2H2C, CYB5D1, RPS8, ATP6V0D1, PTGES2, LRRC59, COPS7A, TMEM210, GTF2A2, AARS2,
H2AX, DIAPH1, RPL23, CST5, UBE2D2, CREB3L3, MRPS14, MYH7B, GSS, TPI1, GSTO1, PSMC3IP, IFT172, SEC31A, BLCAP, MYL5, ATP5ME, RPF2, SLC41A3, NFYC, MAT1A, TRMT61A, SLC16A3, MICOS13, HSD11B1L,
HCN3, PSIP1, TAF11, BCAR3, PDGFB, HINT3, RHOT2, OCLN, C12orf57, EIF2D, PPP4R3B, THAP9, IDH1, GTF2H2C_2, USP32, OSCAR, NDUFA3, KATNBL1, SLC7A8, SGTA, VPS37B, NR1D2, CALU, BRIX1, ADPRHL1
